Organism: Homo sapiens
Source: miEAA, miRPathDB GO Molecular function mature

microRNAs (10):
- hsa-miR-125a-5p
- hsa-miR-126-3p
- hsa-miR-140-5p
- hsa-miR-149-5p
- hsa-miR-155-3p
- hsa-miR-22-3p
- hsa-miR-34a-5p
- hsa-miR-374b-3p
- hsa-miR-525-3p
- hsa-miR-675-5p

microRNA set: deacetylase activity
